Coffin-Lowry syndrome
Homo sapiens, Enrichr library Rare Diseases AutoRIF Gene Lists

Set type: genes associated with a disease
Resource: https://amp.pharm.mssm.edu/geneshot/

Genes (93):
- TAT (tyrosine aminotransferase)
- RPS6KA3 (ribosomal protein S6 kinase A3)
- ELK1 (ETS transcription factor ELK1)
- DNMT3L (DNA methyltransferase 3 like)
- OPHN1 (oligophrenin 1)
- GLRA2 (glycine receptor alpha 2)
- SLC16A2 (solute carrier family 16 member 2)
- ARC (activity regulated cytoskeleton associated protein)
- ARX (aristaless related homeobox)
- RIT1 (Ras like without CAAX 1)
- SP1 (Sp1 transcription factor)
- TIMELESS (timeless circadian regulator)
- BCL2L1 (BCL2 like 1)
- GRPR (gastrin releasing peptide receptor)
- MECP2 (methyl-CpG binding protein 2)
- ATR (ATR checkpoint kinase)
- WRN (WRN RecQ like helicase)
- OFD1 (OFD1 centriole and centriolar satellite protein)
- TNFSF11 (TNF superfamily member 11)
- KIT (KIT proto-oncogene, receptor tyrosine kinase)
- F8 (coagulation factor VIII)
- SCD (stearoyl-CoA desaturase)
- PHEX (phosphate regulating endopeptidase X-linked)
- SHANK3 (SH3 and multiple ankyrin repeat domains 3)
- MAPK1 (mitogen-activated protein kinase 1)
- RASA2 (RAS p21 protein activator 2)
- ATRX (ATRX chromatin remodeler)
- NSD1 (nuclear receptor binding SET domain protein 1)
- EGR1 (early growth response 1)
- PRKN (parkin RBR E3 ubiquitin protein ligase)
- GRIA2 (glutamate ionotropic receptor AMPA type subunit 2)
- CREB1 (cAMP responsive element binding protein 1)
- EGF (epidermal growth factor)
- DNMT3B (DNA methyltransferase 3 beta)
- C7 (complement C7)
- SLC6A8 (solute carrier family 6 member 8)
- ATM (ATM serine/threonine kinase)
- NGF (nerve growth factor)
- TG (thyroglobulin)
- IRS1 (insulin receptor substrate 1)
- MBP (myelin basic protein)
- SOX10 (SRY-box transcription factor 10)
- BAD (BCL2 associated agonist of cell death)
- AMELX (amelogenin X-linked)
- PLD1 (phospholipase D1)
- PAX6 (paired box 6)
- MAPKAP1 (MAPK associated protein 1)
- DYRK1A (dual specificity tyrosine phosphorylation regulated kinase 1A)
- GNMT (glycine N-methyltransferase)
- C3 (complement C3)
- PTER (phosphotriesterase related)
- EDN3 (endothelin 3)
- NAV1 (neuron navigator 1)
- PDK1 (pyruvate dehydrogenase kinase 1)
- COL2A1 (collagen type II alpha 1 chain)
- PSD (pleckstrin and Sec7 domain containing)
- SCN1A (sodium voltage-gated channel alpha subunit 1)
- MTOR (mechanistic target of rapamycin kinase)
- KCNN2 (potassium calcium-activated channel subfamily N member 2)
- ZFPM2 (zinc finger protein, FOG family member 2)
- EDNRB (endothelin receptor type B)
- FBN1 (fibrillin 1)
- RPS6KA5 (ribosomal protein S6 kinase A5)
- PHKA2 (phosphorylase kinase regulatory subunit alpha 2)
- POU3F4 (POU class 3 homeobox 4)
- TGFB3 (transforming growth factor beta 3)
- MAPK8 (mitogen-activated protein kinase 8)
- DMD (dystrophin)
- NF1 (neurofibromin 1)
- MITF (melanocyte inducing transcription factor)
- C2 (complement C2)
- RUNX2 (RUNX family transcription factor 2)
- CYP1B1 (cytochrome P450 family 1 subfamily B member 1)
- PTPN11 (protein tyrosine phosphatase non-receptor type 11)
- FOS (Fos proto-oncogene, AP-1 transcription factor subunit)
- RPS6KA6 (ribosomal protein S6 kinase A6)
- STAT3 (signal transducer and activator of transcription 3)
- CA1 (carbonic anhydrase 1)
- POLE (DNA polymerase epsilon, catalytic subunit)
- KCNN3 (potassium calcium-activated channel subfamily N member 3)
- PDHA1 (pyruvate dehydrogenase E1 subunit alpha 1)
- CHM (CHM Rab escort protein)
- PQBP1 (polyglutamine binding protein 1)
- HSF1 (heat shock transcription factor 1)
- TP53 (tumor protein p53)
- ATF4 (activating transcription factor 4)
- MAP2K1 (mitogen-activated protein kinase kinase 1)
- RPS6KA1 (ribosomal protein S6 kinase A1)
- HCRT (hypocretin neuropeptide precursor)
- INS (insulin)
- PAX3 (paired box 3)
- C6 (complement C6)
- CEL (carboxyl ester lipase)
